Organism: Saccharomyces cerevisiae S288C
Source: Saccharomyces Genome Database phenotype annotations

Genes whose perturbation gives this phenotype (2):
- ISC1 (inositol phosphosphingolipid phospholipase): null, classical genetics PMID:29032057
- YAH1 (adrenodoxin): repressible, classical genetics, iron accumulates in ferric nanoparticles containing iron and phosphate ions PMID:18717590

Phenotype: chemical compound accumulation: increased (iron(3+))
Parent terms: is a chemical compound accumulation: increased
